Disease: GSD IV, Neuromuscular Form, Fatal Perinatal
Species: Homo sapiens
Database: Rat Genome Database disease ontology annotations
Identifier: DOID:9006655
Parent terms: is a glycogen storage disease IV; is a neuromuscular disease
Evidence codes: IAGP association of genotype and phenotype

Genes annotated directly (1):
- GBE1 (1,4-alpha-glucan branching enzyme 1): IAGP PMID:30303820
